# mmu-miR-541-5p

Organism: Mus musculus
Source: DIANA-TarBase v9

Targets supported by HITS-CLIP (10):
Gabarap, Maml3, Rtn4, Adnp, Tars1, Mob1a, Ubtf, Gm20716, Ttc13, Rdx
